# MARK2

Organism: Homo sapiens
Source: miEAA, NPInter mature

microRNAs (49):
hsa-miR-525-3p hsa-miR-543 hsa-miR-486-3p hsa-miR-1252-5p hsa-miR-3175 hsa-miR-125a-3p hsa-miR-93-3p hsa-miR-365a-3p hsa-miR-193b-3p hsa-miR-10b-3p hsa-miR-640 hsa-miR-3151-5p hsa-miR-129-2-3p hsa-miR-1321 hsa-miR-1207-3p hsa-miR-423-3p hsa-miR-2117 hsa-miR-3150a-3p hsa-miR-4271 hsa-miR-4270 hsa-miR-3190-5p hsa-miR-122-3p hsa-miR-1253 hsa-miR-452-3p hsa-miR-125b-1-3p
hsa-miR-876-3p hsa-miR-519b-3p hsa-miR-146a-3p hsa-miR-92a-1-5p hsa-miR-3153 hsa-miR-130b-3p hsa-miR-129-1-3p hsa-miR-520a-3p hsa-miR-365b-3p hsa-miR-432-3p hsa-miR-765 hsa-miR-1202 hsa-miR-942-5p hsa-miR-608 hsa-miR-376a-5p hsa-miR-183-3p hsa-miR-519c-3p hsa-miR-519a-3p hsa-miR-3184-5p hsa-miR-646 hsa-miR-92b-3p hsa-miR-4319 hsa-miR-149-3p hsa-miR-1265
